Organism: Homo sapiens
Source: Harmonizome dataset CCLE Cell Line Gene Expression Profiles
Set type: cell line
Association: gene-cell line associations by differential expression of gene across cell lines
Measurement: gene expression by microarray

High expression (109):
- F2RL1 (F2R like trypsin receptor 1)
- RASA1 (RAS p21 protein activator 1)
- CFAP299 (cilia and flagella associated protein 299)
- EPHX3 (epoxide hydrolase 3)
- NSDHL (NAD(P) dependent 3-beta-hydroxysteroid dehydrogenase NSDHL)
- PTPRB (protein tyrosine phosphatase receptor type B)
- OR10A5 (olfactory receptor family 10 subfamily A member 5)
- SAV1 (salvador family WW domain containing protein 1)
- MTMR1 (myotubularin related protein 1)
- TMC2 (transmembrane channel like 2)
- CST6 (cystatin E/M)
- ELF4 (E74 like ETS transcription factor 4)
- C4BPB (complement component 4 binding protein beta)
- FAM3A (FAM3 metabolism regulating signaling molecule A)
- REN (renin)
- KRT32 (keratin 32)
- NPB (neuropeptide B)
- TNFSF11 (TNF superfamily member 11)
- VARS2 (valyl-tRNA synthetase 2, mitochondrial)
- LOC339568
- NUP210L (nucleoporin 210 like)
- DRAP1 (DR1 associated protein 1)
- DUSP10 (dual specificity phosphatase 10)
- SPATA46 (spermatogenesis associated 46)
- CFAP300 (cilia and flagella associated protein 300)
- IL37 (interleukin 37)
- ADAMTS12 (ADAM metallopeptidase with thrombospondin type 1 motif 12)
- TTLL5 (tubulin tyrosine ligase like 5)
- DUSP14 (dual specificity phosphatase 14)
- NCF2 (neutrophil cytosolic factor 2)
- MGC16275 (uncharacterized protein MGC16275)
- GPRIN2 (G protein regulated inducer of neurite outgrowth 2)
- NAT1 (N-acetyltransferase 1)
- AFAP1L1 (actin filament associated protein 1 like 1)
- INF2 (inverted formin 2)
- FAM167A (family with sequence similarity 167 member A)
- NANOS1 (nanos C2HC-type zinc finger 1)
- LINC01558 (long intergenic non-protein coding RNA 1558)
- SFTA2 (surfactant associated 2)
- C6orf15 (chromosome 6 open reading frame 15)
- KRTAP19-3 (keratin associated protein 19-3)
- BPESC1 (blepharophimosis, epicanthus inversus and ptosis candidate 1)
- HES1 (hes family bHLH transcription factor 1)
- WWC1 (WW and C2 domain containing 1)
- IRAK1 (interleukin 1 receptor associated kinase 1)
- FLJ45513 (uncharacterized LOC729220)
- ACOT4 (acyl-CoA thioesterase 4)
- HSPB9 (heat shock protein family B (small) member 9)
- ISCA2 (iron-sulfur cluster assembly 2)
- FLNB (filamin B)
- KCNS1 (potassium voltage-gated channel modifier subfamily S member 1)
- SLC41A3 (solute carrier family 41 member 3)
- AP5S1 (adaptor related protein complex 5 subunit sigma 1)
- LOC91450 (uncharacterized LOC91450)
- DNAJB8 (DnaJ heat shock protein family (Hsp40) member B8)
- CLTB (clathrin light chain B)
- ZBTB25 (zinc finger and BTB domain containing 25)
- RPL10L (ribosomal protein L10 like)
- DYNLL2 (dynein light chain LC8-type 2)
- CSF2 (colony stimulating factor 2)
- TNFSF18 (TNF superfamily member 18)
- EBP (EBP cholestenol delta-isomerase)
- ALKBH3 (alkB homolog 3, alpha-ketoglutarate dependent dioxygenase)
- DNAH17 (dynein axonemal heavy chain 17)
- SPATA42 (spermatogenesis associated 42)
- CLEC4C (C-type lectin domain family 4 member C)
- CDK7 (cyclin dependent kinase 7)
- SERPINB2 (serpin family B member 2)
- ZNF165 (zinc finger protein 165)
- SDR16C5 (short chain dehydrogenase/reductase family 16C member 5)
- HTR5A (5-hydroxytryptamine receptor 5A)
- HS3ST1 (heparan sulfate-glucosamine 3-sulfotransferase 1)
- KRTAP4-12 (keratin associated protein 4-12)
- CCDC85C (coiled-coil domain containing 85C)
- DLG1 (discs large MAGUK scaffold protein 1)
- SP2 (Sp2 transcription factor)
- SPATA24 (spermatogenesis associated 24)
- CCDC152 (coiled-coil domain containing 152)
- ITPK1 (inositol-tetrakisphosphate 1-kinase)
- HBBP1 (hemoglobin subunit beta pseudogene 1)
- CC2D2A (coiled-coil and C2 domain containing 2A)
- HBB (hemoglobin subunit beta)
- TGM2 (transglutaminase 2)
- IL18 (interleukin 18)
- TNMD (tenomodulin)
- FTSJ1 (FtsJ RNA 2'-O-methyltransferase 1)
- EIF2S1 (eukaryotic translation initiation factor 2 subunit alpha)
- C1orf116 (chromosome 1 open reading frame 116)
- DHX32 (DEAH-box helicase 32 (putative))
- FLJ23867
- HPRT1 (hypoxanthine phosphoribosyltransferase 1)
- BTBD6 (BTB domain containing 6)
- TSNARE1 (t-SNARE domain containing 1)
- MUCL3 (mucin like 3)
- LOC285768
- NPEPPS (aminopeptidase puromycin sensitive)
- KISS1 (KiSS-1 metastasis suppressor)
- SLC35F2 (solute carrier family 35 member F2)
- SH2D3A (SH2 domain containing 3A)
- KRT33B (keratin 33B)
- ARHGAP42 (Rho GTPase activating protein 42)
- CLP1 (cleavage factor polyribonucleotide kinase subunit 1)
- GSTZ1 (glutathione S-transferase zeta 1)
- IKBKE (inhibitor of nuclear factor kappa B kinase subunit epsilon)
- VXN (vexin)
- TDP1 (tyrosyl-DNA phosphodiesterase 1)
- LILRA3 (leukocyte immunoglobulin like receptor A3)
- PRRG1 (proline rich and Gla domain 1)
- DDX43 (DEAD-box helicase 43)

Low expression (130):
ZSCAN30, ANKLE1, CALY, FAP, OMP, CLYBL, TERF2IP, EYA2, PSG5, B3GAT1, ZNF767P, TMEM198, E4F1, ZNF248, SSBP2, KIRREL2, DNASE1L2, OPRK1, HDIP1, PLIN4, MPPE1, CCDC117, CYP4A11, KIF19, CCDC40,
ZNF25, TM2D3, IQCF3, MXD4, RNF146, PSAT1, MDGA2, KCNH5, PREPL, HOXA11-AS, RAMP2, PLPPR3, CD81, P2RX3, LINC01590, LOC100128288, PPM1L, NSMCE3, RAB11FIP3, LOC100289230, ERCC4, ZNF2, DGCR5, PPP2R2B, CLEC4G,
LOC90246, HDDC2, LOC441204, SSC5D, ATP7B, FMO1, POU4F3, SWT1, ACOX3, KCNA6, NEUROG3, LOC100507462, DRD5, FLYWCH2, NTRK1, MC1R, H4C2, ELANE, SLC35D1, NME4, SLC52A1, ZNF768, TRPA1, ACADSB, CAND1,
MATCAP1, HIPK1, ADORA2A, FGF7, SLC16A8, CD248, DHX38, HAMP, LINC01547, ZNF713, RAB40A, SLX4, MMP12, TIA1, CELF6, PGBDF, TAOK2, BARX1, OLIG1, DUSP9, LOC100505942, SENP7, XIRP2, SHC2, IST1,
NEFL, STYXL2, PRMT5-AS1, GOT1L1, UMOD, NSUN6, CHD9, CXXC1, LINC00208, SLC16A9, ITFG1, SH3BGR, SIRT4, MNDA, LOC285627, FBXO30, KRT77, DENND6B, LOC100506274, ITGA10, ST3GAL2, A1BG, HPGDS, POLR2C, KRABD2,
HSF2, ACE2, EWSAT1, IL3RA, ZNF397

Gene set: HUCCT1
A immortal human cell line cell that has the characteristics: Human bile duct carcinoma. This cell line produces carbohydrate antigen 19/9 in serum-free medium. TKG0389(Deposited from Tohoku Univ.). (Cell Line Ontology, CLO_0050009)
